phosphatidylethanolamine metabolic process
Mus musculus, Gene Ontology annotations

The chemical reactions and pathways involving phosphatidylethanolamine, any of a class of glycerophospholipids in which a phosphatidyl group is esterified to the hydroxyl group of ethanolamine. It is a major structural phospholipid in mammalian systems. It tends to be more abundant than phosphatidylcholine in the internal membranes of the cell and is an abundant component of prokaryotic membranes.

Identifier: GO:0046337
Synonyms: phosphatidylethanolamine metabolism
Parent terms: is a glycerophospholipid metabolic process
Child terms with annotated genes: phosphatidylethanolamine biosynthetic process (12); phosphatidylethanolamine catabolic process (5); N-acylphosphatidylethanolamine metabolic process (7)
Aspect: biological process
Evidence codes: IDA direct assay; IEA electronic annotation; IMP mutant phenotype; ISO sequence orthology; ISS sequence or structural similarity

Genes annotated directly (6):
- Etnppl (ethanolamine phosphate phospholyase): acts upstream of or within, IMP PMID:39312446
- Lipc (lipase C, hepatic type): involved in, ISO
- Lpin1 (lipin 1): involved in, ISS; ISO
- Pla2g10 (phospholipase A2, group X): involved in, IDA PMID:12359733; IMP PMID:21266583; IEA; ISO
- Pla2g2d (phospholipase A2, group IID): involved in, IDA PMID:23690440
- Pla2g3 (phospholipase A2, group III): involved in, ISS; IEA; ISO

Further genes annotated to more specific terms (24):
Prkaa1, Napepld, Pnpla8, Plaat3, Pemt, Abhd4, Pisd, Chka, Naaa, Plaat5, Etnk2, Plb1, Plaat1, Kat5, Pla2g6, Chkb, Etnk1, Pla2g15, Cept1, Alox15, Prkaa2, Pla2g4e, Selenoi, Pcyt2
